Organism: Rattus norvegicus
Source: miEAA, miRWalk GO mature

microRNAs (7):
rno-miR-124-3p, rno-miR-1-3p, rno-miR-29b-3p, rno-miR-15b-5p, rno-miR-328a-3p, rno-miR-485-5p, rno-miR-16-5p

microRNA set: GO0006874 cellular calcium ion homeostasis
